# cell corpse number decreased

Organism: Caenorhabditis elegans
Source: WormBase phenotype annotations

Animals exhibit fewer cell corpses compared to controls at the same developmental life stage.

Genes whose perturbation gives this phenotype (36):
- efk-1 (Eukaryotic elongation factor 2 kinase): (RNAi) WBPaper00044950
- sun-1 (Sun domain-containing protein 1): (RNAi) WBPaper00028444
- sgk-1 (Serine/threonine-protein kinase sgk-1): (RNAi) WBPaper00041495
- atm-1 (Serine/threonine-protein kinase ATM): (RNAi) WBPaper00026962
- ifa-1 (Intermediate filament protein A;Intermediate filament protein ifa-1): (RNAi) WBPaper00041105
- chk-1 (Serine/threonine-protein kinase chk-1): (RNAi) WBPaper00037717
- epg-6 (Ectopic P granules protein 6): (allele) WBPaper00044390
- mek-1 (Dual specificity mitogen-activated protein kinase kinase mek-1): (RNAi) WBPaper00040806
- efn-3 (Ephrin RBD domain-containing protein): (allele) WBPaper00040629
- rad-54.L (DNA repair and recombination protein RAD54-like): (RNAi) WBPaper00037879
- ant-1.1 (ADP/ATP translocase): (RNAi) WBPaper00033159
- F53E2.2 (Actin-depolymerizing factor 1): (RNAi) WBPaper00043929
- cep-1 (Transcription factor cep-1): (RNAi) WBPaper00037879; (RNAi) WBPaper00040806
- C43F9.18 (ncRNA): (allele) WBPaper00040629
- pgrn-1 (Granulins domain-containing protein): (allele) WBPaper00038205
- cbp-1 (Protein cbp-1): (RNAi) WBPaper00033462
- ced-3 (Cell death protein 3 subunit p17): (RNAi) WBPaper00030738; (RNAi) WBPaper00004952; (RNAi) WBPaper00038317
- M03A1.13: (allele) WBPaper00040629
- xpb-1 (General transcription and DNA repair factor IIH helicase/translocase subunit XPB): (RNAi) WBPaper00037879
- mpst-7 (Rhodanese domain-containing protein): (RNAi) WBPaper00041105
- wwp-1 (E3 ubiquitin-protein ligase wwp-1): (RNAi) WBPaper00038001
- mpk-1 (Mitogen-activated protein kinase mpk-1): (RNAi) WBPaper00041495
- eif-3.K (Eukaryotic translation initiation factor 3 subunit K): (RNAi) WBPaper00041105
- vps-34 (Phosphatidylinositol 3-kinase catalytic subunit type 3): (RNAi) WBPaper00040691
- vab-1 (Ephrin receptor 1): (allele) WBPaper00040629
- vab-2 (Ephrin RBD domain-containing protein): (allele) WBPaper00040629
- efn-2 (Ephrin RBD domain-containing protein): (allele) WBPaper00040629
- atg-7 (Ubiquitin-like modifier-activating enzyme ATG7): (allele) WBPaper00044390
- daf-16 (Forkhead box protein O): (RNAi) WBPaper00041495
- mtm-1 (Phosphatidylinositol-3,5-bisphosphate 3-phosphatase mtm-1): (RNAi) WBPaper00035284; (RNAi) WBPaper00040691
- atl-1 (Serine/threonine-protein kinase ATR;non-specific serine/threonine protein kinase): (RNAi) WBPaper00026962
- rab-5 (small monomeric GTPase): (RNAi) WBPaper00034674
- nst-1 (Guanine nucleotide-binding protein-like 3 homolog): (RNAi) WBPaper00032029
- daf-2 (Insulin-like receptor subunit beta;Protein kinase domain-containing protein;receptor protein-tyrosine kinase): (RNAi) WBPaper00041495
- xpd-1 (General transcription and DNA repair factor IIH helicase subunit XPD): (RNAi) WBPaper00037879
- eel-1 (HECT-type E3 ubiquitin transferase): (RNAi) WBPaper00038001

Identifier: WBPhenotype:0002045
Parent terms: is a cell corpse number variant
